dpy-30 (Dosage compensation protein dpy-30)
Caenorhabditis elegans, TFLink, small- and large-scale evidence

Targets (297):
rsp-1 eef-1G nrde-2 rpl-38 eif-6 zfp-3 larp-1 lec-1 zip-4 mtcu-2 sri-5 tmem-107 rab-5 rps-3A tub-2 cdc-48.1 swsn-3 rbg-3 mdl-1 dnj-13 otub-2 his-3 rpl-29 twk-5 calf-1
dnj-11 ida-1 mrps-7 iglr-2 rps-24 cyn-7 his-1 rps-18 rpsa-1 eef-2 sas-6 frg-1 hsp-110 rpl-32 hrpu-1 rps-10 nuo-1 mrps-28 apb-1 rpl-28 rpl-35 bet-2 mom-1 ntl-11 rpl-37A
mvb-12 plrg-1 mrpl-45 jtr-1 scc-2 rpl-36A rpl-30 fau-1 rpl-36 egl-30 vha-12 ifet-1 hsp-60 mrpl-49 pinn-1 rps-13 nhl-2 ser-3 ins-39 swp-1 trm-1 trap-2 rpl-24 cdk-5 sqd-1
nos-3 nurf-1 ceh-39 rpl-22 gsa-1 hil-7 lrk-1 pab-1 elpc-1 spat-2 rpl-14 fib-1 rsp-6 lpd-7 rab-7 tag-266 nduf-6 rpl-9 tba-2 ska-1 rpl-3 eif-3.J ift-43 dnj-19 cox-5A
rps-11 tasp-1 ubq-2 egg-5 vha-8 eef-1A.1 taf-4 bath-36 mrck-1 rps-26 mnat-1 rpl-12 rabs-5 reps-1 lev-9 rpl-23 xbp-1 hex-3 kel-3 epc-1 srv-21 asd-2 zfp-1 pmk-3 agt-2
pdk-1 vps-25 set-16 tag-340 ubl-5 eel-1 rpl-15 fahd-1 tag-267 ntl-2.1 rps-14 hgap-1 sec-61.A anmt-2 rfc-4 lem-2 ekl-4 rfp-1 trap-3 twk-4 rpn-3 spc-1 smc-4 rpl-10a nars-1
dad-1 wrt-3 dsh-2 smo-1 lin-40 rps-29 sec-61.G tos-1 kars-1 aka-1 rps-28 ints-2 cyc-2.1 dhhc-9 uggt-1 tim-1 vig-1 sdc-2 hrpr-1 lin-54 cbp-1 pbs-2 rps-15 pcn-1 rps-5
lin-9 hrpu-2 mtm-3 nspc-17 syx-5 unc-33 hat-1 rpl-18A alg-5 zwl-1 teg-1 nfx-1 nmy-1 din-1 nrde-4 ile-2 col-103 rsp-8 mrps-18A nol-58 lin-36 his-2 polh-1 mbf-1 swsn-1
rpl-18 sygl-1 hsp-1 twf-2 aps-3 snr-4 dot-1.1 rpl-7 fbxb-85 rpl-7A clsp-1 lin-46 sre-23 rpl-17 fipr-17 mex-1 hut-1 drr-2 algn-5 tre-1 nhr-47 nhr-255 rab-11.1 rps-20 rps-12
mcm-10 ain-1 col-71 emr-1 ogt-1 sec-24.1 ife-4 fbxb-58 serp-1.1 mut-15 ftt-2 dld-1 rps-15A unc-16 hsp-90 snt-2 unc-115 rsp-2 atad-3 thoc-7 cJTB-like dbt-1 nmat-2 mek-5 set-26
spat-1 wip-1 ska-3 ndx-6 npp-19 ints-4 mdt-19 rpl-39 icd-1 rps-19 puf-9 cebp-1 fbxa-104 ubc-6 taf-12 attf-2 ahcy-1 cox-5B cyc-1 rpl-6 sec-61.B dpy-22 cnnm-2 hsr-9 glo-2
vps-32.1 rpl-11.2 ify-1 rpl-8 pqn-59 his-48 ctf-4 atf-6 spcs-3 pqn-51 col-171 set-21 ccar-1 iff-2 his-4 eif-3.B epg-9 taf-6.2 cox-6B rsr-1 apa-2 acy-1
